Organism: Homo sapiens
Source: Harmonizome dataset Pathway Commons Protein-Protein Interactions
Set type: interacting protein
Association: protein-protein associations from low-throughput or high-throughput protein-protein interaction data
Measurement: association by data aggregation

Genes (71):
TOP1, RPL23A, RPS26, CIRBP, RPL31, MSH2, RPL36A, PARP1, RPS6, XRCC1, H1-3, SRP14, RPS2, TFAM, RPS18, H4C6, MPO, RPL17, RPL35, NUCLEOLIN, RPA1, PRKDC, RPS17, RPS10, HNRNPA3,
RPS23, ASF1B, RPS11, RPS4X, HNRNPA1, CNBP, EWSR1, RPS25, FUS, ALYREF, HNRNPU, MPG, RPL22, MSH3, ATR, RPS14, RPA2, SUB1, SRP9, RPS9, RPS3, LIG3, HSPA8, XRCC5, H1-5,
RPS29, DNAJC9, RPL23, RPL27A, H1-2, RPS24, SSBP1, RPL37, BRCA1, HNRNPD, ASF1A, RPL38, RPA3, RPL24, RPS7, YBX1, XRCC6, HNRNPA2B1, RPS8, RPS13, RPS28

Gene set: SYCP2
synaptonemal complex protein 2. The synaptonemal complex is a proteinaceous structure that links homologous chromosomes during the prophase of meiosis. The protein encoded by this gene is a major component of the synaptonemal complex and may bind DNA at scaffold attachment regions. The encoded protein requires synaptonemal complex protein 3, but not 1, for inclusion in the synaptonemal complex. [provided by RefSeq, Jul 2008] (NCBI Entrez Gene Database, 10388)
Link: http://www.ncbi.nlm.nih.gov/gene/10388
